Set: Chediak-Higashi syndrome
Species: Homo sapiens
Database: Enrichr library Jensen DISEASES
Set type: genes associated with a disease
Resource: http://diseases.jensenlab.org/

Genes (22):
UNC13D RAB27A OCA2 LAMTOR2 AFG2B BLOC1S6 LRMDA PHOX2B TYR SLC24A5 SLC35D3 STX11 CD8A SLC45A2 LAMP1 NBEA LYST CTSG TYRP1 NSMAF WDTC1 MYO5A
